metanephric glomerular mesangial cell proliferation involved in metanephros development
Homo sapiens, Gene Ontology annotations

The multiplication or reproduction of glomerular mesangial cells in the metanephros, resulting in the expansion of the population.

Identifier: GO:0072262
Parent terms: is a glomerular mesangial cell proliferation; is a cell proliferation involved in metanephros development; part of metanephric glomerular mesangium development
Aspect: biological process
Evidence codes: IEA electronic annotation; ISS sequence or structural similarity

Genes annotated directly (1):
- PDGFRB (platelet derived growth factor receptor beta): involved in, ISS; IEA
